Organism: Xenopus laevis
Source: Xenbase phenotype annotations

Genes whose perturbation gives this phenotype (4):
- wnt8a.S (Wnt family member 8A S homeolog): mRNA injection PMID:34107975
- wnt3.S (Wnt family member 3 S homeolog): mRNA injection PMID:34107975
- wnt3.L (Wnt family member 3 L homeolog): mRNA injection PMID:34107975
- wnt8a.L (Wnt family member 8A L homeolog): mRNA injection PMID:34107975

Phenotype: abnormal dorsal-ventral axis
Abnormality of dorsal-ventral axis.
Identifier: XPO:0107261
Synonyms: abnormality of dorsal-ventral axis
